Organism: Homo sapiens
Source: Enrichr library Rummagene signatures
Set type: gene sets mined from supplementary tables of open-access papers
Resource: https://rummagene.com/

Labelled up (11):
- B3GNT5 (UDP-GlcNAc:betaGal beta-1,3-N-acetylglucosaminyltransferase 5)
- CLOCK (clock circadian regulator)
- ETNK1 (ethanolamine kinase 1)
- FARP2 (FERM, ARH/RhoGEF and pleckstrin domain protein 2)
- LIMK1 (LIM domain kinase 1)
- PIGW (phosphatidylinositol glycan anchor biosynthesis class W)
- PSMA3 (proteasome 20S subunit alpha 3)
- SPRED2 (sprouty related EVH1 domain containing 2)
- TLR4 (toll like receptor 4)
- TNFSF10 (TNF superfamily member 10)
- UGCG (UDP-glucose ceramide glucosyltransferase)

Gene set: PMC5389891-npjsba201615-s3.xls-KEGG 120Min up-Genes
Study: PMC5389891
